CIT
Homo sapiens, miEAA, NPInter mature

microRNAs (32):
hsa-miR-942-5p, hsa-miR-4318, hsa-miR-181c-3p, hsa-miR-181d-5p, hsa-miR-181b-5p, hsa-miR-93-3p, hsa-miR-922, hsa-miR-181a-3p, hsa-miR-1184, hsa-miR-200c-3p, hsa-miR-509-3p, hsa-miR-548o-3p, hsa-miR-200b-3p, hsa-miR-4291, hsa-miR-199a-3p, hsa-miR-3529-5p, hsa-miR-509-3-5p, hsa-miR-1301-3p, hsa-miR-4262, hsa-miR-199b-3p, hsa-miR-545-3p, hsa-miR-571, hsa-miR-429, hsa-miR-548v, hsa-miR-876-3p,
hsa-miR-1323, hsa-miR-383-5p, hsa-miR-18a-3p, hsa-miR-379-3p, hsa-miR-500a-3p, hsa-miR-587, hsa-miR-543
